Organism: Homo sapiens
Source: Harmonizome dataset GO Molecular Function Annotations 2025
Set type: molecular function
Association: gene-molecular function associations from curated gene annotations
Measurement: association by literature curation

Genes (8):
- ASGR1 (asialoglycoprotein receptor 1)
- COLEC11 (collectin subfamily member 11)
- ACR (acrosin)
- FUOM (fucose mutarotase)
- CLEC17A (C-type lectin domain containing 17A)
- ASGR2 (asialoglycoprotein receptor 2)
- CLEC10A (C-type lectin domain containing 10A)
- SELENOP (selenoprotein P)

Set: fucose binding
Interacting selectively and non-covalently with fucose, the pentose 6-deoxygalactose. (Gene Ontology, GO_0042806)
Link: http://amigo.geneontology.org/amigo/term/GO:0042806
